# Acute Coronary Syndrome

Organism: Homo sapiens
Source: Comparative Toxicogenomics Database

Marker or mechanism genes (32):
- ACTG1 (actin gamma 1): PMID 21751358
- ARHGDIB (Rho GDP dissociation inhibitor beta): PMID 21751358
- CAPZB (capping actin protein of muscle Z-line subunit beta): PMID 21751358
- CKB (creatine kinase B): PMID 15966572
- CKM (creatine kinase, M-type): PMID 15966572
- CRP (C-reactive protein): PMID 15966572, 23305094
- ENO1 (enolase 1): PMID 21751358
- FASN (fatty acid synthase): PMID 23305094
- GAPDH (glyceraldehyde-3-phosphate dehydrogenase): PMID 21751358
- GSN (gelsolin): PMID 21751358
- GSTP1 (glutathione S-transferase pi 1): PMID 21751358
- HSPA8 (heat shock protein family A (Hsp70) member 8): PMID 21751358
- HSPD1 (heat shock protein family D (Hsp60) member 1): PMID 21751358
- IL6 (interleukin 6): PMID 23305094
- ITGB3 (integrin subunit beta 3): PMID 15840736
- LDHB (lactate dehydrogenase B): PMID 21751358
- MMP9 (matrix metallopeptidase 9): PMID 20981132
- PAPPA (pappalysin 1): PMID 11586954
- PDIA3 (protein disulfide isomerase family A member 3): PMID 21751358
- PON1 (paraoxonase 1): PMID 26241956
- PSMB1 (proteasome 20S subunit beta 1): PMID 21751358
- RAB7B (RAB7B, member RAS oncogene family): PMID 21751358
- SOD2 (superoxide dismutase 2): PMID 21751358
- TLR4 (toll like receptor 4): PMID 20981132
- TNF (tumor necrosis factor): PMID 20981132
- TNNI3 (troponin I3, cardiac type): PMID 15966572
- TNNT2 (troponin T2, cardiac type): PMID 15966572
- TPM4 (tropomyosin 4): PMID 21751358
- TUBA1C (tubulin alpha 1c): PMID 21751358
- TUBB1 (tubulin beta 1 class VI): PMID 21751358
- VCL (vinculin): PMID 21751358
- VIM (vimentin): PMID 21751358

Therapeutic target genes (1):
- SERPINC1 (serpin family C member 1): PMID 7923645

Identifier: MESH:D054058
